positive regulation of protein localization to meiotic spindle pole body
Candida dubliniensis CD36, Gene Ontology annotations

Any process that increases the frequency, rate or extent of protein localization to a meiotic spindle pole body.

Identifier: GO:0140434
Parent terms: is a regulation of protein localization to meiotic spindle pole body; is a positive regulation of protein localization to spindle pole body
Regulates: positively regulates protein localization to meiotic spindle pole body
Aspect: biological process
Evidence codes: IEA electronic annotation

Genes annotated directly (1):
- CDC5 (polo kinase): acts upstream of or within, IEA
